stem cell factor receptor binding (GO:0005173)
Mus musculus, miEAA, GO Annotations indirect mature

microRNAs (15):
mmu-miR-324-3p mmu-miR-15a-5p mmu-miR-425-5p mmu-let-7b-5p mmu-miR-5101 mmu-miR-149-5p mmu-miR-24-3p mmu-miR-26a-5p mmu-miR-144-3p mmu-miR-7b-5p mmu-miR-126a-3p mmu-miR-9-5p mmu-miR-3095-5p mmu-miR-208a-5p mmu-miR-34b-5p
